Disease: Constipation - functional
Species: Homo sapiens
Database: DisGeNET, all sources
UMLS: C0401146
Class: Disease or Syndrome

Score below 0.1, mostly text-mined (15):
- BDNF (brain derived neurotrophic factor)
- CRP (C-reactive protein)
- MLN (motilin)
- PAEP (progestagen associated endometrial protein)
- SLC5A1 (solute carrier family 5 member 1)
- SST (somatostatin)
- STC1 (stanniocalcin 1)
- TWIST1 (twist family bHLH transcription factor 1)
- SYMPK (symplekin scaffold protein)
- FGF19 (fibroblast growth factor 19)
- NCOA6 (nuclear receptor coactivator 6)
- SPINK4 (serine peptidase inhibitor Kazal type 4)
- PACC1 (proton activated chloride channel 1)
- MARCHF7 (membrane associated ring-CH-type finger 7)
- ESCO2 (establishment of sister chromatid cohesion N-acetyltransferase 2)
